Transcription factor: ZNF292 (zinc finger protein 292)
Species: Homo sapiens
Database: ChEA3 tissue library, urinary
Content: genes co-expressed with the factor in samples of this tissue

Co-expressed genes (300):
ARID2, SCAF11, CHD9, TET2, BAZ2B, KMT2C, BPTF, NF1, MGA, USP34, ASH1L, RP11-274B21.1, TIGD1, LPP, ATF7IP, ZNF91, TRIP11, RUFY2, REV1, FBXL4, MON2, AKAP9, ZMYM2, RP11-393I2.2, ZBTB37,
LCOR, SPG11, ZNF160, VPS13C, MLH3, DDHD1, OMG, RC3H1, USP15, REL, ZNF33A, FNTA, TOGARAM1, VPS13B, ZNF37A, CHD2, ZNF708, SMG1, POU5F2, ATAD2B, SOS1, MKLN1, BRD10, TSHZ2, FRYL,
BLTP1, FER, ZNF407, ZNF493, PIK3C3, BRAF, ARID1B, SNX13, NFAT5, BIRC6, DENND4A, CHD6, ZNF254, AKAP11, ZKSCAN1, RP11-420A21.1, ZDHHC21, HELZ, ZNF280D, PCM1, UBR2, DICER1, ZNF81, CDIN1, KATNBL1,
SETD2, ZNF562, ZFC3H1, POC1B, KMT2E, REV3L, RP11-162G10.1, AHI1, SZT2, MBD5, INTU, TBCK, INSYN2A, ZNF680, RP11-454F8.2, NHLRC2, CEP162, PGAP1, ADAM32, RP11-351O1.4, USF3, RPL9P30, GCSAML, RP11-453N18.1, NOTCH2NLA,
ICE2, ZNF480, KDM5A, PUS7L, UBN2, RP11-332O19.2, RAB11FIP1P1, VPS8, RP11-74D7.1, DMTF1, ERCC6L2, MAK, RP11-124L9.2, TNRC6B, ZNF528, ZNF107, RP11-632K20.7, VPS13D, ZNF808, RALGAPA1, NCOA2, ALMS1, INO80D, HLA-DQA1, LNPEP,
BRWD3, SMG1P3, SETX, ZNF736, ATRX, POFUT3, LINS1, AP000769.1, ELK4, COX5BP3, RABGAP1L, ZFYVE16, ZNF611, CLOCK, MRTFB, FRK, RAD51B, ZNF75BP, GDAP2, INTS6, CEP192, NEMF, RP11-22B10.3, B4GALNT2, SMG1P1,
MINDY2, MCTP2, PCF11, ZNF626, RP11-1023L17.1, ZNF33BP1, MLLT10, ZNF460, BMPR2, CLASP2, TRIM4, PFN1P2, ZNF141, CEP350, NIPBL, SMCHD1, AAK1, ZFP14, ZNF439, ZNF780B, SLF2, AP004289.2, SLX4IP, ZNF43, ZNF780A,
HOOK3, NOPCHAP1, EVI5, ZNF571, DDX18P5, RICTOR, TRIM13, ERCC6, RP1-37M3.8, SYNRG, KRIT1, TNPO1P1, SESTD1, FSIP2, AHR, PHF3, RP11-56B16.1, RSF1, GPATCH2L, ZNF577, CMYA5, ATXN1, AGO4, CCSER1, PRDM2,
NDUFS5P1, ADGB, SPATA31G1, RP11-705C15.2, RP11-255H23.2, EFHC1, DGKH, TCP11L2, KMT2A, JMJD1C, TULP4, KRABD5, AFF4, PARP8, SPICE1, ZNF776, DDX18P1, PIAS1, LATS1, ZNF586, NKTR, DOP1A, CPLANE1, ZNF37BP, ZBED6,
TBL1XR1, ZNF100, SOS2, RP5-1049G16.4, NPEPPS, UGGT2, PAN3, ANKRD12, RASA2, RESF1, LONP2, SBNO1, PIKFYVE, ALG13, TNKS, PCMTD1, ZNF800, RP11-176H8.1, CYP3A5, SPDYE16, VCPIP1, ZNF652, ERVW-1, ALPK1, PHF20L1,
RP11-829H16.5, ZNF655, KLHL24, RP11-177N22.2, RP11-351O1.3, SMC5, RSPRY1, NAIP, RELCH, BTBD7, ZNF441, TFPI, CCNT2, RFX7, PCNX1, RP11-124L9.1, LRRN3, GPR22, HECTD1, MAP3K2, EFCAB13, DENND1B, MED13L, RP11-108A14.2, AC002429.4,
PGBD2, TTC17, BNIP3P8, ARHGAP32, GS1-124K5.2, MAPK10, FAM228B, DDX3P1, FOXP1, MYO9A, WDFY3, HNRNPRP1, CCDC186, SLC68A2P, ZNF236, DOCK5, PEAK1, BNIP3P25, ATP9B, SIDT1, ZNF471, UBR1, MAML3, MAP4K5, KANSL1
